Transcription factor: NKX2-1 (NK2 homeobox 1)
Species: Homo sapiens
Database: ChEA3 tissue library, fibroblast
Content: genes co-expressed with the factor in samples of this tissue

Co-expressed genes (300):
DHRS2, FTCD, OR7E19P, ZNF733P, ZNF727, PSG9, SFTA3, FRG2EP, ZNF723, OR7H1P, ZNF98, TPI1P1, PPIAP31, MSH6, ZFP30, ESCO2, ZNF699, CLK3P2, SLC9A3P2, OR2L13, C1QL4, ZNF479, PPIAL4A, MSH2, TPM3P4,
ALPG, RP11-561N12.2, H2BC27P, SUMO2P6, RP11-490H24.5, AC092569.2, RP3-375P9.2, RPS10P27, KRT18P20, AACSP1, ZNF730, RP11-53I6.1, CALM2P1, KRT18P65, CCDC144NL, KRT18P63, H1-2, NKX2-8, RP11-24M17.3, RP11-79L9.2, BCHE, RPL23AP71, ZNF679, THAP12P8, KRT18P42,
RPS4XP6, AC008069.2, H2AC13, SNAPC1, LRPPRC, RP11-312J18.5, H2BC12, H1-4, ZNF729, ZNF676, ZNF492, RP11-73B8.2, DYNLL1P1, PGAM1P10, RPL13P2, RPS10P28, MEIOB, PKMP1, SLCO4A1, H3C8, UBE2MP1, RPS4XP11, LMNB1, H2BC8, TEX19,
RPL31P1, HNRNPA1P50, ZNF849P, H3C15, H3C14, EIF4HP1, RPS4XP8, AC098817.5, HNRNPA1P71, ZNF542P, LHX2, AC002310.17, CH507-42P11.1, H2AC18, HNRNPA3P14, H2BC18, RP11-533F5.2, VDAC1P5, VDAC1P2, STOX1, MCM2, KRT18P16, H2BC5, RP11-84H6.1, KRT18P15,
CTD-3105H18.16, MESTP3, EIF2S3B, RRP1, VN1R88P, RPL7AP6, RP11-141P6.1, WDR74, TK1, H3C12, CALM2P3, AC073900.4, RPL36A-HNRNPH2, CNN2P7, RPS3AP52, ALYREF, H2AC6, RP11-761B3.1, RP11-760D2.10, HNRNPA1P35, FEM1A, BNIP3P30, OGFR, RPL13AP3, AC004004.2,
AC010522.1, LDHAP7, EIF4BP5, CFAP251, ENO1P1, SLC4A1, ZNF738, LSM14B, RP11-478B9.3, RRM2P3, RP11-281J9.1, RP11-516A11.1, TUBBP6, CCT5P2, AC074121.4, CTBP2P5, NPM1P21, RP1-258N20.3, EEF1A1P13, CTD-2347I17.1, ADARB1, PSG1, RP11-153M3.1, HSP90AB3P, CTD-2140B24.4,
CKS1BP6, H2AZ2, H2AC16, PPIAP26, H3C3, ZNF607, ACTBP11, TRIP13, H1-5, RP11-706O15.8, MSLN, RP1-34B20.21, CLPTM1L, DPPA4, NPM1P29, KRT18P38, RPL5P12, RP11-535M15.2, LMNB2, SUMO3, RP11-598O12.1, RPS10-NUDT3, H2BC13, PFDN6, CTC-281F24.2,
H3C10, HNRNPA1L3, RP11-757O6.4, PHB1P18, LIFR, PRKCE, RP11-534L20.4, CDKN2A, PPM1B, CAP1P2, KRT18P33, RP11-436H11.1, H4C14, BNIP3P35, KBTBD11-OT1, CTD-2116N17.1, KRT18P25, NPM1P48, H2BC4, CCT5, CYCSP45, GOT2P5, RP11-193H5.2, BTF3P10, MCM7,
H1-3, RP11-7D5.2, UBTFL3, PCLO, H2BC9, ARHGEF10, UBBP4, NPM1P5, CADM4, CBX3P1, TAF4, PPIAP9, RP11-140L24.4, HNRNPKP1, NPM1P22, EEF1A2, RP11-451H23.2, RP11-32B5.1, ZNF493, ZNF841, HNRNPA1P38, AHCYP4, HNRNPA1P32, DIDO1, RPL13P,
MRGBP, H3P4, RP11-501C14.9, KRT8P44, H4C11, RCC1L, FOXN2, H2AC19, MIMS1, NPM1P46, H2AC11, COX7BP1, CCT5P1, ADRM1, BNIP3P31, RNMT, AC083873.4, SKP2, NUCKS1, AC006539.2, AC016712.2, RP3-407E4.4, ZNF257, ZNF714, CBX3P5,
CFL1P3, DOCK2, TPM3P7, NACAP2, DDX27, DEK, H3C7, PREPL, RPS4XP22, MCM3, RPL6P12, KCNN4, H2BC11, RPL13AP25, LYLDT1, RPL7AP7, KRT18P36, SETP2, PPIA, POLD1, CHMP4BP1, GON4L, HADHAP1, CH17-53B9.2, FIGNL1,
HNRNPA1P57, AC019050.1, AC138645.2, HNRNPA1P18, TTL, CTD-3233P19.7, MPP7, RP3-401D24.1, SLX9, RPS18P6, CAPN6, KIFC1, RP11-728C8.1, CTD-2410N18.5, CEP72, EEF1A1P42, GID8, RP11-382J24.2, TP53AIP1, HNRNPA3P6, THUMPD1P1, SNRPB, RP11-21I4.2, LDHAP5, KRT18P2
